inosine nucleosidase activity
Caenorhabditis elegans, Gene Ontology annotations

Catalysis of the reaction: inosine + H2O = D-ribose + hypoxanthine.

Identifier: GO:0047724
Parent terms: is a purine nucleosidase activity
Aspect: molecular function
Evidence codes: EXP inferred from experiment; IDA direct assay; IEA electronic annotation

Genes annotated directly (1):
- Y43F8C.13 (Nucleoside hydrolase): enables, EXP PMID:12777783; IDA PMID:28218438; IEA
